Organism: Schizosaccharomyces pombe
Source: PomBase single-locus phenotype annotations

Genes whose perturbation gives this phenotype (2):
- bir1 (survivin Bir1): bir1delta (deletion, microscopy) PMID:10571085
- gef1 (RhoGEF for Cdc42 (Gef1)): gef1delta (deletion, microscopy) PMID:26941334

Phenotype: inviable following spore germination, single cell division, abolished mitotic sister chromatid separation
A phenotype in which a spore germinates to produce a cell that undergoes a single round of cell division in which mitotic sister chromatid separation does not occur, and then dies.
Identifier: FYPO:0003842
Synonyms: inviable germinated spore, single cell division, abolished mitotic sister chromatid separation; lethal; following spore germination, single cell division, abolished mitotic sister chromatid separation
Parent terms: is a abolished mitotic sister chromatid separation; is a inviable after spore germination, single cell division
